Stenosis of nasolacrimal duct
Homo sapiens, DisGeNET, all sources

UMLS: C0238300
Class: Finding

Score 0.1 to 0.3 (7):
- CD151 (CD151 molecule (Raph blood group))
- PAX1 (paired box 1)
- SIX1 (SIX homeobox 1)
- TCOF1 (treacle ribosome biogenesis factor 1)
- TFAP2A (transcription factor AP-2 alpha)
- KAT6A (lysine acetyltransferase 6A)
- PTDSS1 (phosphatidylserine synthase 1)
